Organism: Homo sapiens
Source: Gene Ontology annotations
Aspect: biological process
Evidence codes: IBA biological aspect of ancestor; IC inferred by curator; IDA direct assay; IEA electronic annotation; ISS sequence or structural similarity; NAS non-traceable author statement; TAS traceable author statement

Genes annotated directly (15):
- CDH5 (cadherin 5): involved in, IDA (occurs in endothelial cell of artery) PMID:23159740; IDA (occurs in endothelial cell of umbilical vein) PMID:26598555
- NPR1 (natriuretic peptide receptor 1): involved in, TAS PMID:14737067; IDA PMID:36016499
- BCR (BCR activator of RhoGEF and GTPase): involved in, IEA
- SRC (SRC proto-oncogene, non-receptor tyrosine kinase): involved in, TAS PMID:19267251; IEA
- AZU1 (azurocidin 1): involved in, NAS PMID:11861296
- BDKRB2 (bradykinin receptor B2): involved in, IC PMID:17077303
- TEK (TEK receptor tyrosine kinase): involved in, TAS PMID:18366015; TAS PMID:18425120
- HRH1 (histamine receptor H1): involved in, IEA
- PLEC (plectin): involved in, IEA
- PRKG1 (protein kinase cGMP-dependent 1): involved in, IDA PMID:36016499
- GPR4 (G protein-coupled receptor 4): involved in, ISS; IEA
- PLVAP (plasmalemma vesicle associated protein): involved in, IBA
- YES1 (YES proto-oncogene 1, Src family tyrosine kinase): involved in, TAS PMID:19267251; IEA
- NPPB (natriuretic peptide B): involved in, TAS PMID:14737067
- PRKAA1 (protein kinase AMP-activated catalytic subunit alpha 1): involved in, IDA PMID:36016499

Further genes annotated to more specific terms (36):
PDE2A ADM TJP1 BMP6 C2CD4B ZG16B TJP3 TRPV4 APOE SLIT2 FGFBP3 OCLN MIR23A RAMP2 VEGFA UCN TACR2 SPRY1 ABCC8 PDE3A CEACAM1 ANGPT1 EHF TACR1 DDAH1
CTNNBIP1 C2CD4A ADORA2A CLDN5 TGFB1 PTPRJ AKAP12 AMOT FERMT2 TJP2 SH3GL2

GO term: regulation of vascular permeability
Any process that modulates the extent to which blood vessels can be pervaded by fluid.
Identifier: GO:0043114
Parent terms: is a vascular process in circulatory system; is a regulation of biological quality; part of blood circulation
Child terms with annotated genes: regulation of vascular permeability involved in acute inflammatory response (3); negative regulation of vascular permeability (19); positive regulation of vascular permeability (19); regulation of transport across blood-brain barrier (1); regulation of blood-brain barrier permeability (8)
